CLLU1-AS1 (Homo sapiens): relations recorded in curated interaction databases

CLLU1-AS1 interacts with DPP9 (BioGRID) [PMID 33961781]; MAN2C1 (BioGRID) [PMID 33961781]; USP11 (BioGRID) [PMID 33961781]; ZER1 (BioGRID) [PMID 33961781]; ZYG11B (BioGRID) [PMID 33961781].